taurine metabolic process
Mus musculus, Gene Ontology annotations

The chemical reactions and pathways involving taurine (2-aminoethanesulfonic acid), a sulphur-containing amino acid derivative important in the metabolism of fats.

Identifier: GO:0019530
Synonyms: taurine metabolism
Parent terms: is a alkanesulfonate metabolic process
Child terms with annotated genes: taurine biosynthetic process (6)
Aspect: biological process
Evidence codes: IDA direct assay; IEA electronic annotation; IGI genetic interaction; IMP mutant phenotype; ISO sequence orthology; TAS traceable author statement

Genes annotated directly (8):
- Baat (bile acid-Coenzyme A: amino acid N-acyltransferase): involved in, IEA; ISO
- Cdo1 (cysteine dioxygenase 1, cytosolic): acts upstream of or within, TAS PMID:11602353
- Csad (cysteine sulfinic acid decarboxylase): acts upstream of or within, TAS PMID:11997111
- Ghr (growth hormone receptor): acts upstream of positive effect, IMP PMID:18648510
- Phgdh (3-phosphoglycerate dehydrogenase): acts upstream of or within, IMP (occurs in spinal cord) PMID:19114063
- Pter (phosphotriesterase related): involved in, IDA PMID:39112712; IEA; ISO
- Stat5a (signal transducer and activator of transcription 5A): acts upstream of positive effect, IGI with Ghr, Stat5b PMID:18648510 | involved in, IEA
- Stat5b (signal transducer and activator of transcription 5B): acts upstream of positive effect, IGI with Ghr, Stat5a PMID:18648510 | involved in, IEA

Further genes annotated to more specific terms (4):
- Fmo1 (flavin containing monooxygenase 1)
- Fmo6 (flavin containing monooxygenase 6)
- Fmo3 (flavin containing monooxygenase 3)
- Ado (2-aminoethanethiol dioxygenase)
